Organism: Mus musculus
Source: MSigDB 2026.2.Mm, Mammalian Phenotype Ontology

Members (78):
Neurod2 Atp1a2 Gprasp2 Discn Kif3b Bex3 Vrk3 Tafa3 Ank2 Hdac4 Shank2 Dlgap1 Nrxn1 Itpr3 Htt Syn2 Slc6a8 Scn1a Eif4ebp2 Nat8l Chd8 Cntnap4 Drgx Frmd5 Elp2
En2 Grn Grin1 Kmt2d Elp1 L1cam Jakmip1 Qki Tcf4 Pianp Hprt1 Eid1 Fmr1 Slitrk5 Col6a5 Tnf Mir592 Arhgap32 Prex1 Csmd3 Tbr1 Gigyf1 Cntnap2 Taok1 Hmga2
Dlgap3 Foxg1 Adnp Zfp462 Mecp2 Cyp19a1 Dlg4 Lrrk2 Shank3 Plppr5 Elfn2 Atp2b1 Nbea Arid1b Arhgap44 Pak2 Mbd5 Slc9a9 Nos1 Htr2c Foxo6 Nexmif Pogz Hoxb8 Gtf2ird1
Crebbp Prrt2 Slc6a5

Gene list: MP_INCREASED_GROOMING_BEHAVIOR
increased amount of time spent cleaning and/or keeping outward appearance tidy (self, mate or offspring)
Exact source: MP:0001441
